Organism: Homo sapiens
Source: GenCC gene-disease validity submissions

Genes (1):
- TPM2 (tropomyosin 2): definitive (autosomal dominant, ClinGen) PMID:1690676 PMID:11738357

Disease: TPM2-related myopathy
Identifier: MONDO:0100196
